# protein localization to cilium (GO:0061512)

Organism: Caenorhabditis elegans
Source: WormEnrichr library Coexpression Predicted GO Biological Process 2018
Set type: genes predicted for the term from their co-expression with genes already linked to it

Genes (200):
hst-3.2, C56G2.4, nphp-4, uig-1, bus-17, osm-5, abch-1, unc-42, gcy-8, tbc-18, fmi-1, mksr-1, jac-1, nmgp-1, unc-115, acr-14, lim-4, cdkl-1, ttx-1, lrch-1, glr-8, zag-1, F48F7.3, lpr-1, lgc-28,
lgc-25, xbx-1, vab-3, ast-1, lin-11, ikb-1, egl-38, aptf-1, ifta-1, shn-1, zfh-2, F47G4.4, ceh-6, pag-3, lpr-4, T09F5.1, ift-74, lim-7, arl-3, lgc-39, lgc-26, cka-2, ift-139, B0198.3, vps-25,
F10E7.9, lgc-27, bbs-1, aex-3, unc-14, lgc-20, mls-1, mcp-1, cdh-3, magi-1, qui-1, unc-53, rpm-1, sad-1, exc-5, unc-79, glr-1, ift-20, unc-2, dma-1, rbf-1, ldb-1, lad-2, slo-1, che-12,
unc-41, mksr-2, kin-29, mps-2, dyf-1, cup-4, galt-1, B0205.4, F14B4.1, jnk-1, che-11, unc-44, hbl-1, syd-1, nab-1, rrc-1, col-76, hlh-15, fax-1, unc-30, mks-6, aat-3, mig-17, dhhc-11, bbs-8,
mks-3, Y71F9AR.2, daf-19, mks-2, unc-73, jbts-14, mdl-1, unc-36, egl-46, rab-28, lgc-4, osm-12, sym-2, rgs-3, unc-38, ift-81, zoo-1, ets-5, mig-1, Y57G11C.22, unc-86, pha-2, mks-5, ehn-3, K07C11.10,
bro-1, abts-3, tbx-2, che-13, egl-19, mab-9, osm-1, tmem-218, ifta-2, che-2, cav-2, che-3, clhm-1, mab-21, atgp-1, madd-2, rhgf-2, plx-2, cpna-5, gcy-32, hlh-13, nphp-1, F26E4.3, dyf-18, F57B9.1,
dyf-2, mapk-15, abcx-1, ces-1, ric-19, osm-6, hlh-6, inpp-1, stn-1, syg-1, syg-2, dyf-6, atf-2, gcy-36, acy-1, snf-1, sol-1, hlb-1, unc-6, jkk-1, exc-7, daf-10, hch-1, bug-1, his-41,
egl-30, twk-35, bbs-2, ceh-31, gsa-1, dep-1, cmk-1, gcy-33, ptp-3, twf-2, ZK792.7, ceh-22, ccep-290, sfrp-1, calf-1, ceh-34, madd-4, unc-3, twk-11, bus-18, tmem-231, nipi-4, tba-6, lpr-6, sgn-1
